Organism: Mus musculus
Source: Mouse Genome Informatics, Mammalian Phenotype annotations of single-gene genotypes

Genes whose perturbation gives this phenotype (4):
- Bmp5 (bone morphogenetic protein 5): Bmp5<se>/Bmp5<se> PMID:24539717
- Bmper (BMP-binding endothelial regulator): Bmper<tm1Ysas>/Bmper<tm1Ysas> PMID:17035289
- Fgfrl1 (fibroblast growth factor receptor-like 1): Fgfrl1<tm1.1Ptew>/Fgfrl1<tm1.1Ptew> PMID:19383940
- Tbx1 (T-box 1): Tbx1<tm1.1Dsr>/Tbx1<tm1.1Dsr> PMID:15469978; Tbx1<tm1Pa>/Tbx1<tm1Pa> PMID:11242110

Further genes annotated to more specific terms (1):
Chrd

Phenotype: small cricoid cartilage
size reduction of the most inferior of the laryngeal cartilages
Identifier: MP:0030872
Synonyms: decreased cricoid cartilage size; reduced cricoid cartilage size
Parent terms: is a abnormal cricoid cartilage morphology
Child terms with annotated genes: cricoid cartilage hypoplasia (1)
